lung-associated mesenchyme development
Homo sapiens, Harmonizome dataset GO Biological Process Annotations 2015

The biological process whose specific outcome is the progression of a lung-associated mesenchyme from an initial condition to its mature state. This process begins with the formation of lung-associated mesenchyme and ends with the mature structure. Lung-associated mesenchyme is the tissue made up of loosely connected mesenchymal cells in the lung. (Gene Ontology, GO_0060484)

Link: http://amigo.geneontology.org/amigo/term/GO:0060484
Set type: biological process

Genes (11):
FGFR1 SHH WNT7B FGFR2 FGF9 DPPA2 DPPA4 CTNNB1 HOXA5 PTK7 WNT11
